# Intraorbital Meningioma

Organism: Homo sapiens
Source: DisGeNET, all sources
Class: Neoplastic Process

Score 0.3 or more (12):
AKT1, ALAD, CST3, CSTB, CTSL, HES1, NF2, PGR, PTEN, SMO, MLLT10, BAP1

UMLS: C1334261
